Organism: Homo sapiens
Source: Enrichr library Orphanet Augmented 2021
Set type: genes associated with a disease
Resource: http://www.orphadata.org/

Genes (104):
- TRAV4 (T cell receptor alpha variable 4)
- SYTL1 (synaptotagmin like 1)
- TRAV36DV7 (T cell receptor alpha variable 36/delta variable 7)
- TRAV17 (T cell receptor alpha variable 17)
- MPP7 (MAGUK p55 scaffold protein 7)
- MPZL3 (myelin protein zero like 3)
- TRAV27 (T cell receptor alpha variable 27)
- ANO9 (anoctamin 9)
- CRB3 (crumbs cell polarity complex component 3)
- TNK1 (tyrosine kinase non receptor 1)
- TRAV24 (T cell receptor alpha variable 24)
- LARGE2 (LARGE xylosyl- and glucuronyltransferase 2)
- HOOK1 (hook microtubule tethering protein 1)
- TRAV22 (T cell receptor alpha variable 22)
- RAB25 (RAB25, member RAS oncogene family)
- TRBV14 (T cell receptor beta variable 14)
- KDF1 (keratinocyte differentiation factor 1)
- PRKCH (protein kinase C eta)
- TRAV20 (T cell receptor alpha variable 20)
- GCH1 (GTP cyclohydrolase 1)
- TTC22 (tetratricopeptide repeat domain 22)
- TRAT1 (T cell receptor associated transmembrane adaptor 1)
- TRAV35 (T cell receptor alpha variable 35)
- TMEM45B (transmembrane protein 45B)
- ZNF552 (zinc finger protein 552)
- TRGV10 (T cell receptor gamma variable 10 (non-functional))
- TRAV30 (T cell receptor alpha variable 30)
- BCL11B (BCL11 transcription factor B)
- CD8B (CD8 subunit beta)
- EDAR (ectodysplasin A receptor)
- UBASH3A (ubiquitin associated and SH3 domain containing A)
- CRYBG2 (crystallin beta-gamma domain containing 2)
- TRAV23DV6 (T cell receptor alpha variable 23/delta variable 6)
- LSR (lipolysis stimulated lipoprotein receptor)
- TRBV30 (T cell receptor beta variable 30)
- TRAV10 (T cell receptor alpha variable 10)
- TJP3 (tight junction protein 3)
- MPZL2 (myelin protein zero like 2)
- TRAF6 (TNF receptor associated factor 6)
- RPS6KA1 (ribosomal protein S6 kinase A1)
- CD3D (CD3 delta subunit of T-cell receptor complex)
- AQP3 (aquaporin 3 (Gill blood group))
- EPHA1 (EPH receptor A1)
- TIGIT (T cell immunoreceptor with Ig and ITIM domains)
- DEF6 (DEF6 guanine nucleotide exchange factor)
- TRBV19 (T cell receptor beta variable 19)
- KRT73 (keratin 73)
- TRAV21 (T cell receptor alpha variable 21)
- BICDL1 (BICD family like cargo adaptor 1)
- KLRB1 (killer cell lectin like receptor B1)
- ICOS (inducible T cell costimulator)
- TRAV3 (T cell receptor alpha variable 3)
- TRAV6 (T cell receptor alpha variable 6)
- SKAP1 (src kinase associated phosphoprotein 1)
- IFNLR1 (interferon lambda receptor 1)
- EDARADD (EDAR associated via death domain)
- GALNT3 (polypeptide N-acetylgalactosaminyltransferase 3)
- TRBV27 (T cell receptor beta variable 27)
- F11R (F11 receptor)
- TRBV2 (T cell receptor beta variable 2)
- CIMAP2 (ciliary microtubule associated protein 2)
- TRBV9 (T cell receptor beta variable 9)
- TRAV25 (T cell receptor alpha variable 25)
- DENND1C (DENN domain containing 1C)
- GCSAM (germinal center associated signaling and motility)
- TSTD1 (thiosulfate sulfurtransferase like domain containing 1)
- CD8A (CD8 subunit alpha)
- CDC14A (cell division cycle 14A)
- RCAN3 (regulator of calcineurin 3)
- TRAV16 (T cell receptor alpha variable 16)
- PSD4 (pleckstrin and Sec7 domain containing 4)
- PTPN6 (protein tyrosine phosphatase non-receptor type 6)
- CDC50B (cell division cycle 50 P4-ATPase accessory subunit B)
- CD5 (CD5 molecule)
- RAB19 (RAB19, member RAS oncogene family)
- LLGL2 (LLGL scribble cell polarity complex component 2)
- TRDV1 (T cell receptor delta variable 1)
- RNF43 (ring finger protein 43)
- TRBC1 (T cell receptor beta constant 1)
- SH2D3A (SH2 domain containing 3A)
- TRAV41 (T cell receptor alpha variable 41)
- TRAV14DV4 (T cell receptor alpha variable 14/delta variable 4)
- TC2N (tandem C2 domains, nuclear)
- TRAV2 (T cell receptor alpha variable 2)
- CCDC88C (coiled-coil and HOOK domain protein 88C)
- KRT72 (keratin 72)
- CASP1P2 (caspase 1 pseudogene 2)
- MAPK13 (mitogen-activated protein kinase 13)
- SPINT1 (serine peptidase inhibitor, Kunitz type 1)
- DENND2D (DENN domain containing 2D)
- CORO2A (coronin 2A)
- TRBV18 (T cell receptor beta variable 18)
- KIAA0040 (KIAA0040)
- RAB11FIP1 (RAB11 family interacting protein 1)
- TRAV5 (T cell receptor alpha variable 5)
- TRAV19 (T cell receptor alpha variable 19)
- CDC42BPG (CDC42 binding protein kinase gamma)
- FAAH2 (fatty acid amide hydrolase 2)
- TRBV15 (T cell receptor beta variable 15)
- VAMP8 (vesicle associated membrane protein 8)
- TMPRSS13 (transmembrane serine protease 13)
- TRAV29DV5 (T cell receptor alpha variable 29/delta variable 5)
- LCK (LCK proto-oncogene, Src family tyrosine kinase)
- SDR42E1 (short chain dehydrogenase/reductase family 42E, member 1)

Set: Autosomal dominant hypohidrotic ectodermal dysplasia ORPHA:1810
